Organism: Homo sapiens
Source: Probes & Drugs

Targets (22):
- HTR3A (5-hydroxytryptamine receptor 3A): biochemical pActivity 5.15
- ADRA1A (adrenoceptor alpha 1A): agonist
- HTR2C (5-hydroxytryptamine receptor 2C): biochemical pActivity 5.15
- ADRA1D (adrenoceptor alpha 1D): agonist
- HTR1A (5-hydroxytryptamine receptor 1A): biochemical pActivity 5.15
- HTR5A (5-hydroxytryptamine receptor 5A): biochemical pActivity 5.15
- MAOA (monoamine oxidase A): inhibitor; biochemical pActivity 6.56
- HTR3B (5-hydroxytryptamine receptor 3B): biochemical pActivity 5.15
- HTR1F (5-hydroxytryptamine receptor 1F): biochemical pActivity 5.15
- SLC6A4 (solute carrier family 6 member 4): inhibitor; cellular pActivity 4.49
- HTR6 (5-hydroxytryptamine receptor 6): biochemical pActivity 5.15
- HTR1B (5-hydroxytryptamine receptor 1B): biochemical pActivity 5.15
- MAOB (monoamine oxidase B): inhibitor
- ADRA2A (adrenoceptor alpha 2A): agonist
- SLC6A3 (solute carrier family 6 member 3): inhibitor
- HTR2A (5-hydroxytryptamine receptor 2A): biochemical pActivity 5.15
- HTR1D (5-hydroxytryptamine receptor 1D): biochemical pActivity 5.15
- HTR2B (5-hydroxytryptamine receptor 2B): biochemical pActivity 5.16
- HTR4 (5-hydroxytryptamine receptor 4): biochemical pActivity 5.15
- SLC18A2 (solute carrier family 18 member A2): inhibitor
- HTR5BP (5-hydroxytryptamine receptor 5B, pseudogene): biochemical pActivity 5.15
- HTR7 (5-hydroxytryptamine receptor 7): biochemical pActivity 5.15

Compound: METHOXYAMFETAMINE
